Organism: Mus musculus
Source: CellMarker 2.0
Tissue: Tendon
Condition: normal

Marker genes (7):
- Col1a1 (collagen, type I, alpha 1): experiment (PMID 34408142)
- Col1a2 (collagen, type I, alpha 2): experiment (PMID 34408142)
- Fmod (fibromodulin): experiment (PMID 34408142)
- Mkx (mohawk homeobox): experiment (PMID 34408142)
- Pax1 (paired box 1): experiment (PMID 34408142)
- Scx (scleraxis scleraxis bHLH transcription factor): experiment (PMID 34408142)
- Tnmd (tenomodulin): experiment (PMID 34408142)

Cell type: Tenocyte, Tendon
Cell Ontology: CL:0000388
Papers: Grafting of iPS cell-derived tenocytes promotes motor function recovery after Achilles tendon rupture. Nature communications 2021 (PMID 34408142)
